Organism: Homo sapiens
Source: Harmonizome dataset GAD Gene-Disease Associations
Set type: disease
Association: gene-disease associations curated from genetic association studies
Measurement: genetic association by data aggregation from genome-wide association and other genetic association studies

Genes (9):
APC, CYP2C9, CYP2E1, EPHX1, GSTM1, GSTT1, NAT2, PTGS1, PTGS2

Set: adenoma; colorectal neoplasms;
disease cluster belonging to disease group cancer (Genetic Association Database)
